Organism: Rattus norvegicus
Source: Gene Ontology annotations
Aspect: biological process
Evidence codes: IEA electronic annotation; IEP expression pattern; IMP mutant phenotype; ISO sequence orthology; ISS sequence or structural similarity

Genes annotated directly (6):
- C3 (complement C3): involved in, IEP PMID:1799436
- Gabrb2 (gamma-aminobutyric acid type A receptor subunit beta 2): involved in, ISO
- Gabrb3 (gamma-aminobutyric acid type A receptor subunit beta 3): involved in, ISO
- Ret (ret proto-oncogene): involved in, IMP PMID:18501516
- Sulf1 (sulfatase 1): involved in, ISS; ISO
- Vcam1 (vascular cell adhesion molecule 1): involved in, IMP PMID:12486170

Genes annotated directly: involved in, IEA; ISO (4):
Gabra5 Isl1 Prkcg Sulf2

Genes annotated directly: acts upstream of or within, ISO (14):
- Epha4 (Eph receptor A4)
- Lrig1 (leucine-rich repeats and immunoglobulin-like domains 1)
- Pou4f1 (POU class 4 homeobox 1)
- Unc13b (unc-13 homolog B)
- Chd7 (chromodomain helicase DNA binding protein 7)
- Serpine2 (serpin family E member 2)
- Fbxo45 (F-box protein 45)
- Ark2c (arkadia (RNF111) C-terminal like ring finger ubiquitin ligase 2C)
- Slitrk6 (SLIT and NTRK-like family, member 6)
- Ntrk1 (neurotrophic receptor tyrosine kinase 1)
- Adarb1 (adenosine deaminase, RNA-specific, B1)
- Unc13a (unc-13 homolog A)
- Lrig2 (leucine-rich repeats and immunoglobulin-like domains 2)
- Ntf4 (neurotrophin 4)

Further genes annotated to more specific terms (11):
- Col25a1 (collagen type XXV alpha 1 chain)
- Ece1 (endothelin converting enzyme 1)
- Edn1 (endothelin 1)
- Ednra (endothelin receptor type A)
- Fgfr3 (fibroblast growth factor receptor 3)
- Itga4 (integrin subunit alpha 4)
- Lrit3 (leucine-rich repeat, Ig-like and transmembrane domains 3)
- Npr2 (natriuretic peptide receptor 2)
- Nptx1 (neuronal pentraxin 1)
- Nrp1 (neuropilin 1)
- Sema3a (semaphorin 3A)

GO term: innervation
The process in which a nerve invades a tissue and makes functional synaptic connection within the tissue.
Identifier: GO:0060384
Parent terms: is a multicellular organismal process; part of nerve development
Child terms with annotated genes: axonogenesis involved in innervation (11); synapse assembly involved in innervation (2)
